mitochondrial protein processing
Drosophila melanogaster, Gene Ontology annotations

The peptide cleavage of mitochondrial proteins, including cleavage contributing to their import.

Identifier: GO:0034982
Parent terms: is a protein processing
Aspect: biological process
Evidence codes: IBA biological aspect of ancestor; IEA electronic annotation; IMP mutant phenotype; ISS sequence or structural similarity

Genes annotated directly (4):
- Afg3l2 (AFG3 like matrix AAA peptidase subunit 2): involved in, IMP PMID:33075064; IBA; IEA
- CG5131 (uncharacterized protein): involved in, ISS; IBA
- Spg7 (Paraplegin): involved in, IBA
- YME1L (YME1 like ATPase): involved in, IBA
